NR3C2 (nuclear receptor subfamily 3 group C member 2)
Homo sapiens, ChEA3 tissue library, ovary

Content: genes co-expressed with the factor in samples of this tissue

Co-expressed genes (300):
DGAT2, RP1-164F3.8, SLC47A2, CTD-3148I10.9, GHR, MTND4P16, MIXL1, TBX6, L3MBTL4, ADAM3A, ACOD1, FYTTD1P1, DUX4L51, DLL4, AGXT2, MAN1C1, SCGB2B2, BCO2, MRPL57P8, CCND2P1, ZNF70, SKP1P1, EPHX2, RBP5, IGBP1P5,
SLC30A10, RP11-357K9.2, TRIM6, RP11-404G16.2, TSPO2, TTC23, NODAL, POM121L14P, SLC41A2, AC009967.3, SLC25A38, LILRB5, PPTC7, MTND4P20, FNBP4, ANKRD7, CYP7A1, DMGDH, FETUB, TRBV12-4, AC073551.1, RP11-476C8.2, HSD17B13, CPN2, UROC1,
APOF, MOGAT2, RPSAP69, TMEM220, RPL7P35, SAA4, SIGLEC8, FSAF1, RHOT1P1, ENO1P3, NAT8B, GS1-21A4.2, APOA4, KRT18P57, RP11-429A20.2, HJV, COL6A4P2, AC018463.4, TNPO1P3, IGBP1P3, RP11-20L24.1, FRMPD1, FAM90A27P, MTND5P11, GRAMD4P7,
PLA2G4B, CLVS1, KLHL2, PALM2AKAP2, HLA-DRB7, TMEM253, NAT2, RP11-96L14.7, ZNF583, CAPN3, RP11-354K4.1, NOC2LP2, DSTNP4, ABCG5, RP11-488C13.1, EIF3EP2, F11, CTD-2057J6.2, RPL23AP93, RP11-635O16.1, AKR1C4, ASPG, MFAP3, RAC1P6, RDH16,
AC112198.1, OR10AB1P, PCK1, CNOT7P2, HAO1, RP11-206P5.1, ACE3P, PACRGL, MTMR12, TSC1, ALOX12P1, AC005255.6, AC019178.2, RP11-261C10.8, UTY, RP4-775C13.1, TMEM78, ZNF835, TAS2R43, UBXN8, RP11-277I20.3, AC009274.6, GBP7, RBM22P1, GATM,
LECT2, DHRS1, RP11-35N6.6, SEC14L4, RP5-828K20.1, PKLR, NPC1L1, DEFA10P, RP11-308D16.2, NPAP1P2, AC016582.2, FGGY, RP11-472I20.6, IL3, PRAMEF2, MSNP1, RBM22P13, RPL32P35, KRT18P15, CECR2, CFL1P5, SERPINA1, CFL1P2, GRHL3, EIF4A1P8,
FCN3, FOXR2, GPR52, APOC4, RP11-618I10.4, RP11-38O14.5, OR7E101P, SPARCL1, PGBD3, MTCO1P25, OR2T11, PKD1L2, UGT1A12P, ENO1P2, RP11-793H13.10, SIGLEC30P, RP11-790I12.6, HLFP1, TAAR3P, ARL6IP1P2, MAPK6P2, MRPL48P1, RP11-423H2.1, RFT1, RP11-618N24.1,
FRG2LP, SETP6, HNRNPA1P68, KRT8P12, ZNF324B, AGBL2, HCG27, GLUD2, METTL15P1, CCL14, RP11-571M6.15, SUGT1P2, FBP1, IFIT6P, TRIM7, SLC6A3, GAPDHP75, GJD2, NUGGC, CTB-167G5.6, CES3, ARSL, DIAPH2, RP11-548H18.2, RP11-545G3.2,
SMLR1, RPL23AP34, TUBE1, SLC35D1, RP11-697H10.1, SRD5A2, GOT2, MACO1, ZNF646, NR1I3, RP11-151H2.3, RP11-324H7.1, ADH6, RP11-110J1.2, ZNF596, CLEC19A, ABCG8, TRIM5, RPL17P17, SPATA7, SMYD1, MTND5P2, GJD4, CIROZ, G6PC2,
DBH, RP11-680L20.1, MLYCD, SYN3, GHDC, OR51G2, PRKCE, HMGB1P27, SLC17A2, CTC-359D24.3, ITIH2, AC013429.5, C2orf72, ST13P2, HEMK1, RP11-10A2.1, AMDHD1, FSCB, TERB1, ILDR2, SLC10A1, EIF5AP4, RPSAP36, ART4, SLITRK5,
DPYS, TBC1D13, RPSAP48, CPB2, DHX37, TNPO1P1, MS4A7, PRODH2, PCBD2, FAM20A, TUBB8P6, NFX1, CKMT2, UTS2B, TAS2R30, CCDC116, DUSP7, FAM227B, KIF4B, CNTNAP3P1, ZNF385B, VMAC, PA2G4P1, FES, SLC28A1,
FAM90A11, SULT1B1, HABP2, RPL5P5, CPHL1P, GGCX, DLEC1, RP11-227D13.2, TMEM161B, ACSM2B, RPL23AP32, NHP2P1, PRORY, GJB7, PAH, ADAMTS7P4, MRLN, RP5-1000K24.2, ABCB4, SLC16A13, NYX, BIVM-ERCC5, SDS, TRPC5, ZNF385C
